Organism: Mus musculus
Source: Mouse Genome Informatics, Mammalian Phenotype annotations of single-gene genotypes
Further genes annotated only to more specific terms: 905

Genes whose perturbation gives this phenotype (7):
- Scarb1 (scavenger receptor class B, member 1): Scarb1<tm1Kri>/Scarb1<tm1Kri> PMID:9356497; Scarb1<tm1Kri>/Scarb1<+> PMID:9356497
- Slc51a (solute carrier family 51, alpha subunit): Slc51a<tm1Pda>/Slc51a<tm1Pda> PMID:18292224
- Sik3 (SIK family kinase 3): Sik3<tm1Htake>/Sik3<tm1Htake> PMID:22662228
- fm (foam cell reticulosis): fm/fm PMID:4306614
- Dhcr7 (7-dehydrocholesterol reductase): Dhcr7<tm2Fdp>/Dhcr7<tm2Fdp> PMID:16446309; Dhcr7<tm1Fdp>/Dhcr7<tm2Fdp> PMID:16446309
- Sult2b1 (sulfotransferase family, cytosolic, 2B, member 1): Sult2b1<tm1Rus>/Sult2b1<tm1Rus>
- Npc1 (NPC intracellular cholesterol transporter 1): Npc1<spm>/Npc1<spm> PMID:6315811

Phenotype: abnormal cholesterol level
anomaly in the amount in the body of the principal sterol of vertebrates and the precursor of many steroids, including bile acids and steroid hormones; it is a component of the plasma membrane lipid bilayer and of plasma lipoproteins and can be found in all animal tissues
Identifier: MP:0003947
Parent terms: is a abnormal cholesterol homeostasis; is a abnormal sterol level
Child terms with annotated genes: abnormal circulating cholesterol level (864); increased cholesterol level (532); decreased cholesterol level (431); abnormal liver cholesterol level (59); abnormal brain cholesterol level (10); abnormal feces cholesterol level (3); abnormal lung cholesterol level (8)
